Compound: GLYCOGEN
Species: Homo sapiens
Database: DSigDB
Evidence: text mining of abstracts

Genes named with it (167):
- INS: PMID 21851336, 24787031, 20231218, 20028967, 22713935, 22620702
- IRS4: PMID 22162865, 22759970, 20032056, 20843941, 20843941, 20724529
- TREH: PMID 22841889, 20965194, 23751979, 22943407, 24219557
- UBL4A: PMID 21240344, 21978819, 23199713, 21547611, 22224063, 21757761
- MPO (myeloperoxidase): PMID 23785825, 23101245, 21204853, 21204853, 24450210, 21827668
- ETFB: PMID 20734830, 23219441, 22364576, 21282017, 22826786
- APRT: PMID 25102309, 21439280, 21337590, 22495200, 24163796, 24076403
- ATP8A2: PMID 20486986, 21947579, 22750943, 22994592, 23781144, 23427857
- PRDX2: PMID 24412560, 22221397, 23341496, 22209682, 24064537, 24035907
- TAT: PMID 22679761, 21805231, 22778074, 24505254, 22832337, 20301097
- CYP7A1: PMID 20034473, 20020528, 24505254, 24380658, 20301097
- ACOX2: PMID 21675196, 22209093, 19833367, 20223998, 21435205
- IL6: PMID 21083649, 21083649, 22080051, 24162160, 21609383, 21352507
- MSTN (myostatin): PMID 23324137, 21621701, 22440027, 20551907, 24408998, 24807786
- POMC: PMID 24732107, 20436220, 21616134, 20855609, 22569117, 22569117
- IGF2R: PMID 22993195, 22993195, 21235442, 21397538, 21397538, 24448824
- KRT18 (keratin 18): PMID 20818747, 24687540, 20369539, 21938589, 24190442, 22105179
- MYC (MYC proto-oncogene, bHLH transcription factor): PMID 21124737, 24949734, 24642446, 21075835, 22683437
- AURKB (aurora kinase B): PMID 21439280, 21464305, 21984711, 22512550, 23138562, 22371704
- SLC25A20: PMID 20033316, 23652590, 20053658, 22495200, 20223998, 19941088
- CFB: PMID 23613453, 23925409, 24959200, 23878254, 23456695, 23707887
- COX8C: PMID 19889869, 22113536, 20864515, 21952243, 20524983, 20698834
- HERC2: PMID 21206329, 22399228, 23884778, 23236214, 21744335, 21165569
- GYS2: PMID 20430893, 21931959, 23386391, 20051115, 22792253, 20178984
- THY1: PMID 23769107, 21870504, 24200501, 23056632, 24758089, 23362437
- AKR1B1: PMID 22383422, 21555343, 21632903, 22994686, 25059036, 19846180
- CDH2: PMID 20078427, 24642599, 23074114, 23028675, 23787212
- ST3GAL4 (ST3 beta-galactoside alpha-2,3-sialyltransferase 4): PMID 20305877, 21978819, 19689449, 22850684, 20506690, 20514502
- CBL (Cbl proto-oncogene): PMID 22383684, 24335437, 22474127, 22782371, 24011532, 24011532
- PRL: PMID 21637364, 20507554, 22791713, 21241770, 19783706
- KRT19: PMID 24592304, 24733606, 19781766, 20803149, 20803149, 21966929
- F7: PMID 24727027, 20353490, 21464305, 22225877, 24264575, 24019512
- EPHB2: PMID 23260418, 23936807, 23453973, 22347426, 23293024, 24931005
- DHFR: PMID 19854796, 19854796, 22513470, 22585902, 20197054, 21304820
- IRS1: PMID 20724529, 24506665, 20102709, 20864515, 21543456, 23989724
- GAA: PMID 20157781, 22002767, 24144148, 23496111, 23360637, 25037326
- GGH: PMID 22542897, 20404050, 23934394, 22440027, 22493717, 21166888
- GINS1: PMID 21750518, 21073473, 22583536, 23839791, 25105012, 20442437
- ME3: PMID 21983276, 22513468, 20167786, 22221397, 22442717
- CYGB: PMID 23542672, 21669044, 23179850, 24294908, 19932139, 22384928
- ENO1: PMID 23994114, 23667719, 21795832, 22419838, 22364576, 21237294
- ACKR5: PMID 21827668, 22788801, 23924076, 20490358, 20490358, 23989724
- IGF1: PMID 25073279, 20171365, 24239160, 22927645, 22927645, 22439994
- TLK2: PMID 20331603, 22489897, 23173075, 21668888, 20680007, 21949120
- PRKAG3: PMID 21554348, 22004283, 20473479, 21435205, 20028849, 21622967
- ABCA1: PMID 19840222, 22158071, 20647313, 24011532, 23711171, 20102709
- IGFBP1: PMID 25073279, 20390577, 20390577, 21910691, 22017471, 22414832
- KRT7: PMID 23219441, 23053078, 20020528, 24955270, 23151893, 20568020
- IRS2: PMID 20393148, 20501674, 24037094, 21411721, 25020481, 24265765
- SLC17A5: PMID 22007492, 22252961, 24116026, 22242616, 21315707, 20688089
- MTOR: PMID 20491566, 21343617, 23936011, 22143799, 20858757, 22824239
- PGP: PMID 23186888, 24464081, 22697807, 23055367, 23110389, 21780774
- FLT1 (fms related receptor tyrosine kinase 1): PMID 25031729, 22781936, 20646932, 21163613, 24370435
- GLUD1: PMID 20184739, 21324179, 24836875, 21078391, 20962900, 22738259
- PDK4: PMID 21883960, 23884778, 24305065, 23053125, 20382667, 21324179
- G6PC1 (glucose-6-phosphatase catalytic subunit 1): PMID 21117452, 20699197, 21805231, 24314991, 21109326, 21109326
- RNY4: PMID 23624058, 23206309, 22108899, 22225877, 21738631, 20203631
- MEF2A: PMID 24326422, 22135324, 22079207, 22079207, 22428544
- ITGB1: PMID 23636940, 24727377, 23769107, 21870504, 24200501, 24758089
- VIM: PMID 21518439, 23273582, 21826443, 23914062, 22364576, 20503460
- PPARG: PMID 25031729, 22143799, 22781936, 20308248, 19501989, 23285817
- GSK3B: PMID 20331603, 20858169, 23896029, 19779767, 22447231
- PHETA1: PMID 22383684, 20393148, 24219557, 21215323, 23609414, 21498783
- PHB1 (prohibitin 1): PMID 22383176, 23201521, 20949949, 23498684, 21072932, 23202549
- HBB: PMID 22214206, 23748466, 23160275, 23939325, 23766878, 21323477
- LEP: PMID 24327955, 21637364, 20134199, 24380735, 22759970, 20393148
- KHSRP: PMID 24412565, 24412565, 21117452, 24146906, 24146906, 21447337
- DHDDS: PMID 22913394, 23775994, 21839854, 22017921, 20019626, 21866362
- DIANPH: PMID 23242170, 21805374, 24019401, 23733640, 20181668, 22963650
- GCK: PMID 23573289, 22585902, 21117452, 23488540, 22337138, 21586282
- GYS1 (glycogen synthase 1): PMID 21931959, 24215078, 20383748, 24035883, 21958591, 20300197
- JUP: PMID 24818957, 21769945, 22237291, 22326939, 19228266
- ATP1B1: PMID 20821523, 20623334, 20623334, 23138562, 20307147, 22347426
- SOX2: PMID 21703893, 24960205, 24949734, 24642446, 24166453
- DECR1: PMID 24101689, 21829542, 20647313, 23275884, 24098112, 24167716
- PRKAG2: PMID 23829931, 23778007, 21324179, 25092788, 24503893, 25020773
- ACACA: PMID 20633632, 23729594, 23482445, 25105012, 21622967, 24455748
- TBC1D4: PMID 20195183, 23724876, 22028408, 20185632, 21420928, 20028849
- CD34: PMID 22712857, 21282017, 21870504, 24758089, 21291316, 23362437
- TLR2: PMID 21199910, 21199910, 22292031, 20974819, 23872795, 21873606
- ACHE: PMID 24974017, 24139064, 22666103, 23711227, 22778074, 21380533
- PYGB: PMID 20140952, 23217251, 23015546, 23756693, 21663805, 22612314
- ALB: PMID 23818908, 23179850, 21726099, 21402492, 20619095, 23233883
- PLXNA3: PMID 24901767, 23213894, 20456976, 20223998, 20199792, 20187835
- FGF19: PMID 21813638, 21813638, 23628619, 23628619, 22617565, 22617565
- PTPN1: PMID 21311858, 21311858, 22315320, 22315320, 19923424, 23352912
- HLP (hyperkeratosis lenticularis perstans): PMID 20041263, 22384928, 22095466, 19874130, 22524704
- WDTC1: PMID 23515736, 23196182, 21722623, 23313973, 22399922, 21584701
- RHO: PMID 20205556, 22363495, 21826443, 23512644, 24859386
- RYR1: PMID 22616958, 22439994, 20978128, 20978128, 20978128
- PNPLA3: PMID 19911004, 23453039, 21543456, 20349117, 21847688, 19625456
- UBE2K: PMID 21317347, 24419970, 22124153, 24068615, 23622396
- SOD1: PMID 23975094, 24116026, 21989716, 22419838, 21573779, 24555527
- IL10: PMID 20955601, 20858169, 20395852, 20089301, 21163613, 22178775
- PCNA: PMID 18955295, 20803149, 21826443, 20801630, 21926324, 21057164
- CYCS: PMID 20195183, 20971492, 19779767, 23462283, 20577711, 22169161
- PRRT2: PMID 22271577, 21050718, 21660969, 23341496, 20193753, 19782747
- TP53: PMID 23551536, 24154822, 24412560, 22829208, 24484525, 24130815
- VEGFA: PMID 22935153, 23559905, 19967395, 22094019, 24037094, 21163613
- RASGRF1: PMID 21922669, 20369539, 21938589, 23236214, 21751216, 22368253
- HNF4A: PMID 24733606, 23744720, 23744720, 21474405, 24380658
- GBE1: PMID 20197075, 23015546, 21903753, 23041072, 24982189, 24220756
- CSN2 (casein beta): PMID 23113736, 20153071, 19593593, 24023607, 24436064
- PPARGC1A: PMID 24791912, 22586267, 22359576, 23839791, 22683437
- MAPK3 (mitogen-activated protein kinase 3): PMID 22228762, 24732107, 21751216, 22493717, 23266931, 23453973
- FOXO1: PMID 20197054, 20501674, 20501674, 20622656, 23896029, 22087313
- LCN1: PMID 20039312, 20507595, 20193753, 20695382, 20695382, 23288624
- LDHA: PMID 24042059, 20797788, 23775994, 23376444, 21592677, 24211267
- CYP2C8: PMID 24190442, 24949734, 20533758, 21745595, 24271879, 22934771
- HSD11B1: PMID 23094041, 21223589, 22671971, 24991120, 23024468, 24401215
- TNF: PMID 21609383, 21352507, 24476467, 20795368, 20795368, 22158071
- CBLL2 (Cbl proto-oncogene like 2): PMID 24855001, 22815132, 20538597, 22578008, 22669944, 21077101
- NUCB2: PMID 23825980, 20424138, 22460760, 21824444, 24962669, 21926324
- GYG1: PMID 24065679, 22198226, 24239874, 20357282, 20357282
- HTR4: PMID 20580787, 22875766, 24923784, 24923784, 24707399
- AKT2: PMID 22322917, 23823480, 20193753, 22221106, 23746671
- DES: PMID 23995291, 23273582, 20139753, 21131832, 24762334, 21870504
- GCG: PMID 21676967, 21632077, 21471191, 21471191, 21745594, 21508289
- EMCN: PMID 22858095, 22978586, 23412874, 20645801, 21466267, 21664518
- MTG1: PMID 24177027, 20507595, 22234996, 24534506, 23321384
- HNF1B: PMID 20372830, 20372830, 20624112, 24040285, 24040285
- PYGM: PMID 21466345, 23419607, 24309536, 24833339, 20686302, 24216972
- AMY2A: PMID 19949818, 20176331, 20223242, 24319968, 19941088, 19756583
- AFP: PMID 20041263, 20307648, 20694582, 21910691, 24687540, 20171365
- PTK2B: PMID 24970281, 20026188, 22143799, 21489581, 24646332, 22271577
- OPTN: PMID 23059891, 22096573, 20373126, 20965194, 21235442, 23872795
- PFKM (phosphofructokinase, muscle): PMID 22364848, 20383748, 21864752, 22349057, 22359576, 24513530
- NDUFA5: PMID 22503939, 24727213, 22002056, 23439773, 21584701, 24065705
- SLC2A4: PMID 21852406, 21067629, 24455726, 20217038, 22426864, 22285839
- LNPEP: PMID 22172344, 23785825, 21706292, 21703893, 21972717, 23412874
- DDR2: PMID 22952003, 22113536, 21632846, 21866362, 23476013, 23207114
- SLC2A2: PMID 21972075, 22065862, 23085254, 21939703, 22221397, 22579212
- KRT8: PMID 20020528, 24052474, 20568020, 24220502, 24380658, 23512499
- FOXA2 (forkhead box A2): PMID 23744720, 23744720, 21474405, 24380658, 22095466, 22934771
- CASP3: PMID 22297446, 21635867, 21317347, 22542948, 23559905, 19840222
- CD44: PMID 23319558, 24727377, 23695867, 23769107, 21870504, 24200501
- SLC22A3: PMID 21669044, 22120493, 24960205, 24949734, 24642446, 19874130
- NR3C1: PMID 21745594, 23523565, 21744335, 23152771, 20666649, 21392498
- BBS9 (Bardet-Biedl syndrome 9): PMID 23155453, 23375968, 20187835, 25105012, 23852153
- GABARAPL2 (GABA type A receptor associated protein like 2): PMID 20383057, 20404490, 21893048, 21893048, 24561860, 20810658
- HIF1A: PMID 20888814, 22094019, 22615432, 24859386, 23991116, 22447231
- LPL: PMID 22285839, 22237291, 23472025, 21282201, 23056264, 24011532
- GFAP: PMID 19809466, 21826443, 23094041, 22364576, 21282017
- GPX1 (glutathione peroxidase 1): PMID 21113796, 21768394, 22142804, 21954324, 21145208, 23094041
- INSR: PMID 21691081, 19931251, 21744702, 21744702, 24559166, 24468049
- CYREN: PMID 20939092, 22392814, 21432902, 24488660, 23316060, 23609349
- IDE: PMID 23358925, 20500916, 21343617, 24926801, 20649541, 22580115
- PCK1: PMID 23303320, 20424138, 24398675, 24177027, 24177027, 23270397
- ISYNA1: PMID 23224579, 20801630, 23697659, 24406684, 22169161
- LBR: PMID 22989648, 22295638, 21112693, 23947047, 23498684, 22677086
- PC: PMID 23375968, 20630217, 21293295, 22244844, 23788184, 24958387
- EPM2A: PMID 22186026, 22361617, 20353490, 20600946, 24452334, 21882344
- ENG: PMID 24727377, 23769107, 21870504, 24200501, 23362437, 24166453
- GP6: PMID 24335437, 22474127, 21824444, 21824444, 23940308, 23940308
- SETD2: PMID 23948083, 22532441, 21074987, 22649778, 21660969, 24037094
- AGL: PMID 20431168, 21585652, 23062577, 24491554, 22035446, 20118418
- MMVP1 (myxomatous mitral valve prolapse 1): PMID 23711227, 22087313, 21977910, 22798221, 24150286
- STBD1: PMID 23726947, 21893048, 21893048, 24561860, 20810658
- SMOX: PMID 21826414, 22471394, 24210547, 22677086, 20709350, 22297158
- IFNG: PMID 19783706, 19783706, 20490358, 19788892, 22169161
- RNASEH2A: PMID 22314514, 24276788, 24276788, 24574500, 23300713, 24275182
- SLC7A1: PMID 21113796, 23876876, 22142804, 23756058, 23756058, 23230277
- REG3A: PMID 21592677, 24200581, 21803905, 21873433, 21873433, 20403060
- IRF6: PMID 21525254, 24589596, 20395852, 21167700, 20838331, 23721934
- HK1: PMID 21408025, 20506690, 21325689, 23402910, 23112412, 22569791
- NLK: PMID 22699485, 22154824, 22315320, 24971987, 24407290, 24407290
- PPP1R3C: PMID 20614850, 23948083, 23948083, 19809466, 20888814, 20888814
